# Progenitor cell, Adrenal gland, Neuroblastoma

Organism: Homo sapiens
Source: CellMarker 2.0
Tissue: Adrenal gland
Condition: Neuroblastoma

Marker genes (9):
- SOX5 (SRY-box transcription factor 5): experiment (PMID 34493726)
- POU6F2 (POU class 6 homeobox 2): experiment (PMID 34493726)
- BCL11A (BCL11 transcription factor A): experiment (PMID 34493726)
- RTTN (rotatin): experiment (PMID 34493726)
- ERBB3 (erb-b2 receptor tyrosine kinase 3): experiment (PMID 34493726)
- SOX6 (SRY-box transcription factor 6): experiment (PMID 34493726)
- NF1 (neurofibromin 1): experiment (PMID 34493726)
- LGR5 (leucine rich repeat containing G protein-coupled receptor 5): experiment (PMID 34493726)
- ASXL3 (ASXL transcriptional regulator 3): experiment (PMID 34493726)

Cell Ontology: CL:0011026
Papers: Single-nuclei transcriptomes from human adrenal gland reveal distinct cellular identities of low and high-risk neuroblastoma tumors. Nature communications 2021 (PMID 34493726)
